negative regulation of cardiac muscle hypertrophy
Homo sapiens, miEAA, miRPathDB GO Biological process mature

microRNAs (11):
hsa-miR-130a-3p, hsa-miR-182-5p, hsa-miR-183-5p, hsa-miR-18a-5p, hsa-miR-19a-3p, hsa-miR-200c-3p, hsa-miR-205-5p, hsa-miR-34a-5p, hsa-miR-34c-5p, hsa-miR-449a, hsa-miR-9-5p
